Organism: Mus musculus
Source: Gene Ontology annotations
Aspect: biological process
Evidence codes: IBA biological aspect of ancestor; IEA electronic annotation; ISO sequence orthology; ISS sequence or structural similarity

Genes annotated directly (2):
- Cntrob (centrobin, centrosomal BRCA2 interacting protein): involved in, ISS; IBA; IEA; ISO
- Klhdc8b (kelch domain containing 8B): involved in, ISS; IBA; IEA; ISO

Further genes annotated to more specific terms (28):
- Arf1 (ARF GTPase 1)
- Aurkb (aurora kinase B)
- Cep55 (centrosomal protein 55)
- Chmp1a (charged multivesicular body protein 1A)
- Chmp1b (charged multivesicular body protein 1B)
- Chmp2a (charged multivesicular body protein 2A)
- Chmp2b (charged multivesicular body protein 2B)
- Chmp3 (charged multivesicular body protein 3)
- Chmp4c (charged multivesicular body protein 4C)
- Chmp5 (charged multivesicular body protein 5)
- Chmp6 (charged multivesicular body protein 6)
- Chmp7 (charged multivesicular body protein 7)
- Iqgap1 (IQ motif containing GTPase activating protein 1)
- Iqgap2 (IQ motif containing GTPase activating protein 2)
- Iqgap3 (IQ motif containing GTPase activating protein 3)
- Ist1 (IST1 factor associated with ESCRT-III)
- Kif20a (kinesin family member 20A)
- Mitd1 (MIT, microtubule interacting and transport, domain containing 1)
- Mtmr3 (myotubularin related protein 3)
- Mtmr4 (myotubularin related protein 4)
- Pdcd6ip (programmed cell death 6 interacting protein)
- Plk1 (polo like kinase 1)
- Rhoa (ras homolog family member A)
- Spart (spartin)
- Stx2 (syntaxin 2)
- Vps4a (vacuolar protein sorting 4A)
- Vps4b (vacuolar protein sorting 4B)
- Zfyve19 (zinc finger, FYVE domain containing 19)

GO term: mitotic cytokinetic process
Any cytokinetic process that is involved in mitotic cell cycle.
Identifier: GO:1902410
Parent terms: is a cytokinetic process; is a mitotic cell cycle process; part of mitotic cytokinesis
Child terms with annotated genes: midbody abscission (22); assembly of actomyosin apparatus involved in mitotic cytokinesis (3); mitotic cleavage furrow formation (2); mitotic cleavage furrow ingression (1)
